Organism: Homo sapiens
Source: Harmonizome dataset HMDB Metabolites of Enzymes
Set type: metabolite
Association: protein-metabolite associations by manual literature curation
Measurement: association by literature curation

Genes (15):
AKR1B1, GALK2, GALC, GALNS, HK1, GALK1, HKDC1, COLEC12, GLA, HK2, MGAM, HK3, LCT, GLB1, GANC

Set: D-Galactose
Link: http://www.hmdb.ca/metabolites/HMDB00143
